Organism: Homo sapiens
Source: Harmonizome dataset DISEASES Text-mining Gene-Disease Association Evidence Scores
Set type: disease
Association: gene-disease associations from automated text-mining of biomedical literature
Measurement: association by text-mining

Genes (13):
PROX1, F8, LYVE1, HBA1, HBA2, MNX1, VEGFC, PDPN, DSP, FLT4, CD34, VWF, IFNB1

Gene list: lymphangiosarcoma
